# vesicle budding from membrane

Organism: Drosophila melanogaster
Source: Gene Ontology annotations
Aspect: biological process
Evidence codes: IBA biological aspect of ancestor; IMP mutant phenotype

The evagination of a membrane, resulting in formation of a vesicle.

Genes annotated directly (1):
- WASp (WASp): involved in, IMP PMID:17014698

Genes annotated directly: involved in, IBA (4):
lap, shrb, Vps20, Vps60

Further genes annotated to more specific terms (13):
Sec24CD, sau, Vps24, Sec24AB, Sec23, g, Sec16, Sec31, Fmr1, Sec13, ArfGAP3, Sar1, shi

Identifier: GO:0006900
Synonyms: membrane evagination; vesicle biosynthesis; vesicle formation
Parent terms: is a vesicle organization; is a membrane organization; part of vesicle-mediated transport
Child terms with annotated genes: vesicle coat assembly (4); COPI-coated vesicle budding (1); Golgi vesicle budding (2); synaptic vesicle budding (3); intralumenal vesicle formation (1); COPII-coated vesicle budding (7)
